Organism: Drosophila melanogaster
Source: FlyBase gene groups

Members (16):
mth mthl1 mthl10 mthl11 mthl12 mthl13 mthl14 mthl15 mthl2 mthl3 mthl4 mthl5 mthl6 mthl7 mthl8 mthl9

Gene group: Methuselah-type receptors (MTH)
Identifier: FBgg0000134
Parent terms: subgroup of Class b gpcrs (GPCR-B)
